S-100
Homo sapiens, Enrichr library InterPro Domains 2019

Set type: genes whose proteins contain a domain or belong to a family
Resource: https://www.ebi.ac.uk/interpro/

Genes (17):
S100A7P3, S100A7A, FLG, HRNR, TCHH, S100A7, TCHHL1, FLG2, S100G, S100A3, CRNN, S100P, S100A5, RPTN, SNTN, S100A4, S100A2
